Organism: Macaca mulatta
Source: Gene Ontology annotations
Aspect: biological process
Evidence codes: IBA biological aspect of ancestor; IEA electronic annotation

Genes annotated directly (2):
- IL6ST (interleukin 6 cytokine family signal transducer): involved in, IEA
- STAT3 (signal transducer and activator of transcription 3): involved in, IEA

Genes annotated directly: involved in, IBA; IEA (4):
JAK1 LIF JAK2 LIFR

GO term: leukemia inhibitory factor signaling pathway
The series of molecular signals initiated by the binding of a leukemia inhibitory factor to its receptor on the surface of a target cell, and ending with the regulation of a downstream cellular process, e.g. transcription.
Identifier: GO:0048861
Synonyms: leukemia inhibitory factor signalling pathway
Parent terms: is a enzyme-linked receptor protein signaling pathway
